Cancer-associated fibroblast, Lung, Non-Small Cell Lung Cancer
Homo sapiens, CellMarker 2.0

Papers: Three subtypes of lung cancer fibroblasts define distinct therapeutic paradigms. Cancer cell 2021 (PMID 34624218)
Tissue: Lung
Condition: Non-Small Cell Lung Cancer

Marker genes (2):
- PDGFRA (platelet derived growth factor receptor alpha): experiment (PMID 34624218)
- S100A4 (S100 calcium binding protein A4): experiment (PMID 34624218)
